# Forearm supination contracture

Organism: Homo sapiens
Source: Human Phenotype Ontology gene annotations

A contracture that limits the ability of the forearm to stabilize the hand in pronation (pronation refers to a rotation of the forearm that causes the palm and forearm to face downwards), meaning that the palm is fixed in a upward orientation. Restriction of supination/pronation can occur at the elbow (radial-humeral joint), at the wrist (radial-ulnar joint), and anywhere in between.

Genes with this phenotype in their diseases (1):
- FHL1 (four and a half LIM domains 1): X-Linked Scapuloperoneal Muscular Dystrophy (OMIM:300695, 2/14)

Identifier: HP:0034394
Synonyms: Supination contracture of the forearm
Parent terms: is a Upper-limb joint contracture
